PPARG (peroxisome proliferator activated receptor gamma)
Homo sapiens, ChEA3 tissue library, liver

Content: genes co-expressed with the factor in samples of this tissue

Co-expressed genes (300):
FXYD3, CKMT1A, CKMT1B, PTPRR, TMEM54, TSEN34, MMP28, GPA33, SDR16C5, TNFRSF11A, GPI, PRR15L, TMPRSS4, FDFT1, SERPINB5, HPCA, GRHL3, ANXA2P2, SULT2B1, ANKRD22, FUT2, UNC93B2, SMIM22, PSCA, PHLDA2,
KRT8P20, CBLC, TUBAL3, NEFL, ANXA2P3, AGR3, TPI1, SPINT2, CYP2S1, TFF3, KRT8P18, KRT8P13, SLC44A4, KRT19, SLC6A14, AOC1, KRT8P9, ERN2, ALDOAP1, MALL, KRT8P43, LEMD1, POF1B, AP1S3, SACK1E,
AQP12A, KRT8P5, KRT8P38, SRI, KRT8P35, UNC93B1, KRT8P14, ALDOA, PRSS8, ACTBP9, PSMC4, KRT8P19, LGALS3BP, LGMNP1, CIB1, TSPAN1, KRT8P50, AGR2, SMAGP, SERPINB6, PAFAH1B3, KRT8P31, EGLN3, UQCRFS1, KRT8P17,
KRT8P3, MANSC1, MYL12B, FA2H, VILL, ANXA2, PGAP4, KRT8P23, FAM177B, RP11-169K16.8, GCNT3, S100A6, UQCRFS1P1, KRT8P10, ELOVL1, PHGR1, KRT8P7, KRT8P32, CEACAM5, SLC17A7, KRT8P45, SELENOW, GDPD3, BIK, UNC93B5,
RHPN2, IL20RA, AQP12B, CT83, KRT8P37, KRT19P1, JPT1, CTB-102L5.4, KLK11, KRT18P17, PRXL2B, RHBDL2, TSPAN8, TSPO, SLC9A2, SLC61A1, S100A11, PI3, CHMP4C, BCL2L15, MARCKSL1, KRT8P1, KRT8P33, MKRN2OS, ABITRAM,
ARPC1A, CLIC1, GAPDHP1, CLDN7, RASSF7, TSPAN3, KRT8P22, RP11-81M19.3, HSPA8P8, KRT8P42, POTEF, GMDS, TUBB4B, KRT18P38, SLC16A5, ETHE1, RP1-130H16.18, PGK1, TMBIM1, MED18, PGAM1, SLC52A3, TRIM16, ABHD12, ACTG1P19,
ACTBP11, KRT8P49, ACTG1P1, EPS8L3, KRT18P14, CALML4, MSLN, RP1-232L24.4, RNASET2, LA16C-3G11.7, AP1M2, ACTBP2, ACTG1P12, REEP4, KCNN4, C1orf210, SUPT4H1, EIF3I, PSMD10, PDCD6, GAPDHP25, MED10, GPX2, TFF2, RP11-447H19.1,
SLC18B1, CHMP2B, VDAC2, GSKIP, GJB5, GAPDHP72, UBE2SP2, KRT8P21, NICOL1, KRT18P25, RAC1P2, CIMIP2A, VSIG1, CTC-512J14.7, ANXA3, SMIM31, ATP5MC3, KRT18P42, MISP, RAB25, CREG2, RAB6D, SDCBP2, POLR2H, PDCD2L,
PPP1R14D, FABP5, RP11-566K19.12, WDR45B, TXNDC17, RP11-364L4.1, PSENEN, NOSIP, TJP3, LRRC66, LGALS3, KRT19P3, KRT18P12, KRT8P12, ZNF488, KRT18P22, LGALS4, CYSTM1, MST1R, CDC20P1, CLDN4, KDF1, SLC25A1, NANS, MORF4,
COX6B1, TUBAP1, PSMD10P2, TSG101, TNFRSF6B, SLC75A1, MTFMT, ID1, CSTB, ZNF524, SLC25A5P1, C14orf39, GLB1L2, UBBP4, S100A10, EPN3, GAPDHP63, DYNLT1, ACTG1P20, RPS27L, CEACAM1, MCU, KRT18P18, GAPDHP70, PPIAP11,
GALE, SYPL1, PRSS3, INPP1, C9orf85, TFF1, SMPD2, HSPA8P5, KRT18P45, PLA2G10, KRT8P44, ALDOAP2, TMEM147, MTX2, ATP5MJ, KRT18P28, COX5A, LGMN, SLC35A1, GAPDHP68, PREP, ABHD17C, TPMTP1, UQCRHL, LDHAP7,
TECRP1, KRT8P8, MGST3, TUBB3P1, KRT18P10, KRT19P2, SLCO4A1, EIF4A1P10, PEX7, RP11-486A14.1, RUVBL2, TECR, MRPS36P1, GAPDHP69, GAPDHP74, OTUB2, RP11-288E14.2, KRT8P40, LDHAP4, PRELID1P1, CDC42EP2, PLS1, PLPP2, DMAC2, AACS
